Set: PMC8482521-mmc13.xlsx-Phosphosites 12 Hr 48 Hr MLR-Gene Names NR3C2
Species: Homo sapiens
Database: Enrichr library Rummagene transcription factors
Study: PMC8482521
Set type: gene sets mined from supplementary tables of open-access papers
Resource: https://rummagene.com/

Genes (522):
KPNA3, NOTCH2, TRPV5, BASP1, ARID2, TMEM230, EBAG9, SORBS2, GOLGA4, MIGA2, BCKDK, SORT1, CNGA2, PGM3, ADGRF1, ANTXR1, AARSD1, RMI1, NOB1, HNRNPCL4, RTF1, NSFL1C, TCEA1, EXOC3L1, FNBP1,
MYRIP, WASL, SRSF9, WDR44, PGM1, TUFT1, EGLN1, PALLD, EIF5B, DCST1, DDX42, RSRC2, MOGAT2, GSDMA, WRNIP1, TMTC3, HSP90AA4P, PCNT, PLCXD3, CASK, MAP1A, HNRNPA1, CTTNBP2, FBXW9, LIMK2,
SMAP2, PSAP, TCOF1, RABGAP1, RPP30, CNOT12, SIK3, CDC42EP4, SLC2A1, USP43, RFTN1, LGALS3BP, CLIP1, PMPCB, RRAGC, EPB41L1, TNFRSF10B, VAV1, FANCI, TRIM25, PRKAA1, PDLIM4, ADD3, TCERG1L, GNPNAT1,
EGFR, CDIN1, G3BP1, TPPP, SQSTM1, WWC1, KIAA1328, SLC16A1, CALD1, SEC62, TNS3, PRPF38B, PRP4K, DDX21, WDR77, EFCAB10, OR7A2P, LEMD2, FBN1, TEX2, AQP1, RASSF8, SCAMP3, KAT6A, PIKFYVE,
PGRMC1, HELT, ERMP1, CFAP206, SETD1A, ATXN2, DDX50, SNX17, CYB561D2, BCLAF1, STK3, TMEM192, EFNB1, PLEC, HNRNPCL2, ZNF846, RBM25, ABCC1, NRIP3, TP53BP1, ATF7IP2, GTF3C4, BCL2L13, ADAMDEC1, PPP1R12A,
ATP8A1, FIG4, TNFRSF10D, KLHL42, FTH1, GPR143, ZNF804B, SF3B1, SCAF1, WWC2, TRPM6, ASXL3, RMDN3, PSIP1, MECP2, FERMT2, CHD4, AHNAK, LTO1, PHIP, EIF3G, TLE5, TFIP11, SAP130, CDCA3,
USP24, PSMD2, DYNC1I2, PGRMC2, RABAC1, TRIL, PPIG, PADI4, ARL6IP4, PRRC2A, VLDLR, CDCA7, EHD2, PTGES2, GCN1, PFKP, HUWE1, RTN4, NOP56, PRKCD, RPS13, ENAH, COX7A2P2, AAK1, GAPVD1,
RAD23B, LRRK2, NMT1, TNIP1, SLC12A4, PLEKHA7, ZC3H18, FLNA, INTS9, AKAP12, MATR3, RRBP1, AFAP1, TPI1, PRKCB, CTNND2, MYH11, CDR2, CERT1, PAK2, TUBGCP2, PDCD5, API5, FOXC2, ABCA2,
KIF5C, ENC1, PEBP1, XPO5, HDGF, LIMA1, RPSA, TOM1, CBX1, HNRNPA1L2, SMARCA1, PLCH1, EIF2S2, LMNA, VPS13D, NIPBL, EIF4B, MAP4, DKC1, NEXN, CLU, SYNE1, RANBP2, RPSA2, KCNH5,
RALGAPA1, NOP58, SHROOM3, ANKRD26, HABP4, EDC4, COX7A2, NUP98, UBAP2L, CLASP1, RPS6KA5, UBR4, SLITRK4, SF1, NCCRP1, PRSS58, INTS1, KALRN, HSP90AA1, ITPRID2, H1-5, IRS2, MMP1, RIPOR1, U2SURP,
UTP20, EIF4G1, SMAD3, FANCB, TMPO, DAP, DGKG, CBX3, NIFK, AP3B1, NUCKS1, RBM15B, TRAM1, PAPOLA, ABI2, CEP170, SLK, PSMA3, TLK1, ZYX, SSR1, TOMM22, ARHGDIA, TNFRSF10A, GTF2I,
SCLY, TRAF1, RBM6, C2CD5, LRRC47, CEP350, SLC6A15, APC, MIEF2, NKPD1, IRF2BPL, ERC2, H1-4, CCHCR1, CDS2, CHRNA1, SCAF11, MAP1S, H2AX, RBM17, SNTB1, SUMO1, PGAM1, MMRN1, HMGXB3,
SKIC2, HDAC4, DUT, CCP110, FTMT, CD44, LBR, MYO1A, PDCD4, PPAN-P2RY11, TMX2, RASAL2, TNIK, TOM1L1, CHAMP1, MPP2, BNIP2, EFHC2, SRPK2, CFAP210, PALM, SDF2L1, SRRT, SIPA1L1, RPS6,
PDS5B, NIBAN2, EDF1, CNTRL, AKAP9, SRRM2, CRYAB, SMAD2, WDR31, YAP1, SORBS3, BRD3, FREM1, WRAP53, HNRNPCL1, CTNND1, CLEC12A, RBL1, USP21, INA, MAPK1, NLRC5, STT3B, ERCC5, HTATSF1,
RP1, SGO2, RBM39, SIPA1L3, SRSF11, B3GALT2, CEP295, PDS5A, RNPS1, PRSS55, EFCAB3, GPRC5A, SEC31A, NCOA1, KIAA1143, DBNL, ACIN1, UFL1, CAD, RBM12, TLN2, CHM, YWHAE, CD276, STK39,
VCL, PPAN, PRKAR1A, PGAM4, TCF7L1, MTSS2, CCDC150, FLII, RRAS2, PGK1, TNFRSF10C, SSB, MIOS, VAT1L, NUFIP2, DOCK7, EIF3J, RPS3, THRAP3, ZNF770, SPAG9, PRKCQ, CDK16, HMGN3, ARHGAP5,
GTF2F2, CFL1, TBX19, VPS4B, SH3KBP1, ZZEF1, NFIC, XPO6, CCDC180, CHD5, ZMYM4, MYH9, ARHGAP1, TJP1, IGF2BP1, CDK19, FAM13A, NELFB, PCBP1, MCTP2, MARCKS, MPHOSPH8, HNRNPA1L3, DZIP3, AHCTF1,
TINAG, LIG3, SLC6A13, HMGA1, RAB11FIP1, BRD4, VIM, TERF1, DCAF1, CALU, BBS1, MICALL1, NAF1, FARP1, VPS4A, BCAS3, WAPL, IWS1, LMOD1, COL4A1, CC2D2B, KIF21A, HSPB1, HELZ2, KLC1,
HOOK2, PRDX6, PRPSAP1, EDC3, PGM5, ADCY10, CCDC60, CDK18, CFAP47, ANO3, RBM20, SPTBN1, OXSR1, ZKSCAN2, DSG2, C6, CCNY, ATR, PTGES3L-AARSD1, SLC22A7, SHROOM2, SRRM1, MTDH, AMPD2, MEIOC,
CYP17A1, CAP2, PALM2AKAP2, DYNC1LI1, ATXN2L, PA2G4, HNRNPC, ADD1, KTN1, CABIN1, SCAF8, PGM2, NAP1L4, NCAPG, EXOC1, SNRPA, CTR9, ADGRV1, XRCC1, ARHGEF12, CANX, SLTM, MCM2, ATG4B, GTF3C1,
HP1BP3, CAMK2D, LRRK1, PAK4, MAP1B, RPL4, LMO2, TOP2B, WWP2, FASN, OGN, CEMIP, ALDOA, SLC4A7, CLASP2, MYH10, BMP2K, NHERF1, ZRANB2, STMN1, PCDH7, PRRC2C
